Set: Alzheimer disease familial
Species: Homo sapiens
Database: Enrichr library Rare Diseases AutoRIF ARCHS4 Predictions
Set type: genes associated with a disease
Resource: https://amp.pharm.mssm.edu/geneshot/

Genes (200):
MCL1, IFI30, NADK, CTSB, PHC2, WDR81, CLIP2, MINK1, TLR4, NUCB1, ARRB2, APOBR, OGFR, LILRB3, ABR, HCK, ATRN, GNB1, PACSIN2, ITM2B, TOLLIP, PICALM, TECPR2, ITGAX, ZER1,
SLC43A2, PFKFB3, CLPTM1, WBP2, CTSZ, PLEKHM2, ARAP1, AP5B1, ARL8A, MOB3C, B4GALT5, FURIN, NINJ1, TEP1, CD68, RAB5C, PLEKHO2, MYO9B, EPB41L3, PIK3R5, CLCN7, DYSF, TNIP1, CDC42BPB, MEF2D,
GAK, TMBIM1, ADD1, PILRA, ZNF710, PPP1R12C, CAMTA2, PRKACA, PPP6R2, DGKZ, RAB35, DENND5A, GAA, FOXO4, MAP7D1, CD14, TGOLN2, SLC15A3, ELF4, SDF4, ANXA11, RAPGEF1, OGDH, IL13RA1, BCL3,
GAS7, SIRPA, PPP1R9B, ABCD1, GNAI2, TPCN1, DNAJB2, GRINA, NACC2, GRAMD4, SH3BP5L, FCGRT, TBC1D9B, WDTC1, KLF13, AGPAT3, TLN1, CTSS, NCF2, OSCAR, USF2, TLR2, AGAP3, IFNGR2, ITGAM,
ARHGEF11, PTPRJ, ARHGAP31, TFE3, RALGDS, TMEM63B, VASP, TMEM127, FLII, SPI1, KIAA0930, SLC36A1, TNFRSF1B, ARHGEF10L, USP12, ARHGEF2, TOM1, CD4, THEMIS2, IGF2R, AMPD3, ITPK1, LAMP1, FAM168A, EMILIN2,
AP1B1, GNB2, SUN2, RASSF4, PPP3R1, DNM2, RASSF2, AQP9, CTSD, ISY1-RAB43, OGFRL1, TPP1, CHST15, ZDHHC5, ATP6V1B2, CYBB, C5AR1, STAB1, BCL6, PPARD, CD81, SBNO2, PNPLA6, FOSL2, CCR1,
AOAH, NFE2L1, IL17RA, UPF1, C1QC, RXRA, CAMKK2, ATXN7L3, SBF1, NPL, CSF1R, LILRB2, TLR8, ANAPC2, EHBP1L1, STK40, USP19, IQSEC1, SIGLEC9, PSAP, PLXNC1, TRIM25, ZSWIM8, RNF19B, EFHD2,
GRN, HK3, CEBPB, LRP10, TCIRG1, MAPKAPK2, CHST11, EHD1, GNS, MGAT1, DNAJC5, KIAA0513, CDC50A, TAOK2, UNC93B1, ACSL1, SLCO2B1, CHMP4B, PLD3, PIP5K1C, PREX1, MAN2B1, PRKCD, SPTAN1, CYP27A1
